CTDSP1 (Homo sapiens): relations recorded in curated interaction databases

CTDSP1 interacts with ABCB6 (BioGRID) [PMID 33961781]; ACTN3 (IntAct/BioGRID) [PMID 32296183]; ANKRD13A (BioGRID) [PMID 33961781]; ATP12A (IntAct/BioGRID) [PMID 28514442]; ATP1A3 (BioGRID) [PMID 33961781]; BAG3 (IntAct/BioGRID) [PMID 32296183]; C8orf76 (BioGRID) [PMID 33961781]; CDC42 (BioGRID) [PMID 31871319]; CDCA3 (IntAct/BioGRID/HPRD) [PMID 16189514, 25416956, 26186194, 27880917, 28514442, 31515488 and 2 more]; CDKN2C (IntAct/BioGRID) [PMID 32296183]; CENPM (BioGRID) [PMID 33961781]; CRYBA2 (IntAct/BioGRID) [PMID 32296183]; CSF1R (IntAct/BioGRID) [PMID 28065597]; CSTF2T (IntAct/BioGRID) [PMID 32296183]; CTDSP2 (IntAct/BioGRID) [PMID 26186194, 28514442, 33961781]; CTDSPL (IntAct/BioGRID) [PMID 26186194, 28514442, 33961781]; CYBA (BioGRID) [PMID 33961781]; DNAJC5 (BioGRID) [PMID 33961781]; DSTYK (IntAct/BioGRID) [PMID 26186194, 28514442, 33961781]; FAAP20 (IntAct/BioGRID) [PMID 32296183]; FAM110A (IntAct/BioGRID) [PMID 32296183]; FAM118B (IntAct/BioGRID) [PMID 26186194, 28514442, 33961781]; FANCI (BioGRID) [PMID 33961781]; FANCL (IntAct/BioGRID) [PMID 32296183]; FBXL22 (BioGRID) [PMID 33961781].
CTDSP1 interacts with FGFR2 (IntAct/BioGRID) [PMID 28065597]; GPAT4 (BioGRID) [PMID 33961781]; GPSM1 (IntAct/BioGRID) [PMID 21653829]; GTF2F1 (HPRD) [PMID 12721286]; HEATR6 (BioGRID) [PMID 26186194, 33961781]; HMGCL (BioGRID) [PMID 33961781]; HNRNPH1 (BioGRID) [PMID 26760575]; HRAS (BioGRID) [PMID 30639242]; HUNK (IntAct) [PMID 35914814]; IGFBP3 (BioGRID) [PMID 33961781]; ITPKB (IntAct/BioGRID) [PMID 32296183]; KRAS (BioGRID) [PMID 30639242]; KRTAP6-1 (BioGRID) [PMID 33961781]; LAMP2 (BioGRID) [PMID 34079125]; LAMP3 (BioGRID) [PMID 34079125]; LCK (IntAct/BioGRID) [PMID 32296183]; LDB1 (HPRD) [PMID 14743429]; LIPK (BioGRID) [PMID 33961781]; LPCAT2 (BioGRID) [PMID 33961781]; LRRC73 (IntAct/BioGRID) [PMID 21653829]; LTBP4 (IntAct/BioGRID) [PMID 21653829]; LYPLAL1 (BioGRID) [PMID 33961781]; MAPKBP1 (IntAct/BioGRID) [PMID 32296183]; MAX (BIND) [PMID 12808131]; MBP (IntAct/BioGRID/HPRD) [PMID 14743429, 25416956, 28514442, 31515488, 32296183, 33961781].
CTDSP1 interacts with MORF4L1 (BioGRID) [PMID 33961781]; MORN3 (IntAct/BioGRID) [PMID 32296183]; MYC (BIND) [PMID 12808131]; NOP10 (BioGRID) [PMID 33961781]; NOXA1 (IntAct/BioGRID) [PMID 32296183]; NRAS (BioGRID) [PMID 30639242]; OSTF1 (BioGRID) [PMID 32296183]; PDZD4 (IntAct/BioGRID) [PMID 32296183]; PEX3 (BioGRID) [PMID 33961781]; PLEKHM1 (IntAct/BioGRID) [PMID 21653829]; PNMA1 (IntAct/BioGRID) [PMID 21653829]; POLR2A (BioGRID/HPRD) [PMID 12721286]; PRKAG1 (BioGRID) [PMID 33961781]; PTPN11 (IntAct/BioGRID) [PMID 27229929]; RAB3IL1 (IntAct/BioGRID) [PMID 32296183]; RAC1 (BioGRID) [PMID 31871319]; RAC2 (BioGRID) [PMID 31871319]; RAC3 (BioGRID) [PMID 31871319]; RAMP3 (BioGRID) [PMID 33961781]; REST (BIND/BioGRID) [PMID 15681389, 25197063]; RHOA (BioGRID) [PMID 31871319]; RHOB (BioGRID) [PMID 31871319, 34079125]; RHOD (BioGRID) [PMID 31871319]; RHOG (BioGRID) [PMID 31871319]; RHOJ (BioGRID) [PMID 31871319].
CTDSP1 interacts with RPRD2 (IntAct/BioGRID) [PMID 21653829]; SAXO4 (IntAct/BioGRID) [PMID 32296183]; SCNM1 (IntAct/BioGRID) [PMID 32296183]; SDCBP (IntAct/BioGRID) [PMID 32296183]; SLC20A1 (BioGRID) [PMID 33961781]; SLC22A4 (BioGRID) [PMID 33961781]; SLC25A4 (BioGRID) [PMID 33961781]; SLC25A6 (BioGRID) [PMID 33961781]; SMAD1 (IntAct/DIP) [PMID 16882717]; SMAD2 (IntAct/DIP) [PMID 16882717]; SNAI1 (BioGRID/HPRD) [PMID 19004823, 32973332]; STRA8 (IntAct/BioGRID) [PMID 32296183]; STX17 (BioGRID) [PMID 33961781]; TAB2 (IntAct/BioGRID) [PMID 27880917]; TBCD (BioGRID) [PMID 33961781]; TEKT4 (IntAct/BioGRID) [PMID 32296183]; TIMM10 (IntAct/BioGRID) [PMID 28514442]; TOMM22 (BioGRID) [PMID 33961781]; TRAPPC6A (IntAct/BioGRID) [PMID 32296183]; TUBA1A (IntAct/BioGRID) [PMID 26186194, 28514442, 33961781]; TUBA1C (BioGRID) [PMID 33961781]; TUBA4A (IntAct/BioGRID) [PMID 26186194, 28514442, 33961781]; TUBB1 (IntAct/BioGRID) [PMID 26186194, 28514442, 33961781]; TUBB8 (BioGRID) [PMID 26186194, 33961781]; TYRO3 (IntAct/BioGRID) [PMID 28065597].
CTDSP1 interacts with USP22 (BioGRID) [PMID 33961781]; USP29 (BioGRID) [PMID 32973332]; WWOX (IntAct/BioGRID) [PMID 32296183]; XPO1 (BioGRID) [PMID 33961781]; YPEL5 (IntAct/BioGRID) [PMID 32296183]; ZBTB16 (IntAct/BioGRID) [PMID 32296183]; ZSWIM8 (IntAct/BioGRID) [PMID 21653829].